CPB2 (Homo sapiens): relations recorded in curated interaction databases

CPB2 interacts with A2M (BioGRID) [PMID 8662763]; C5 (BioGRID) [PMID 11939578]; F2 (BioGRID/HPRD) [PMID 8663147, 10777524]; FN1 (BioGRID) [PMID 23750785]; HNF1A (BIND) [PMID 14988562]; HNF4A (BIND) [PMID 14988562]; PLG (BioGRID/HPRD) [PMID 1939207]; PZP (HPRD) [PMID 8662763]; TINAG (IntAct/BioGRID) [PMID 21988832].